Relations of Homo sapiens SYCP3 in MSigDB transcription factor motif sets, through Pathway Commons

SYCP3 has its expression controlled by PCBP1.